Organism: Homo sapiens
Source: Harmonizome dataset PFOCR Pathway Figure Associations 2024
Set type: pathway
Association: protein-pathway associations extracted from figures in published literature
Measurement: association by literature curation

Genes (13):
- TUSC3 (tumor suppressor candidate 3)
- CRK (CRK proto-oncogene, adaptor protein)
- IGF1 (insulin like growth factor 1)
- CASP1 (caspase 1)
- NCOA4 (nuclear receptor coactivator 4)
- JUN (Jun proto-oncogene, AP-1 transcription factor subunit)
- WT1 (WT1 transcription factor)
- GHR (growth hormone receptor)
- VAV3 (vav guanine nucleotide exchange factor 3)
- FGF9 (fibroblast growth factor 9)
- CFLAR (CASP8 and FADD like apoptosis regulator)
- AKAP13 (A-kinase anchoring protein 13)
- FOSB (FosB proto-oncogene, AP-1 transcription factor subunit)

Gene set: PMC2752361__F3
MOLECULAR CONSTITUTION OF BREAST BUT NOT OTHER REPRODUCTIVE TISSUES IS RICH IN GROWTH PROMOTING MOLECULES (Pathway Figure Optical Character Recognition, )
Study: PMC2752361
Link: https://pfocr.wikipathways.org/figures/PMC2752361__F3.html
